# US8933228, 3

Organism: Homo sapiens
Source: Probes & Drugs

Targets (5):
- BRAF (B-Raf proto-oncogene, serine/threonine kinase): biochemical pActivity 5.64; cellular pActivity 7.58
- HCK (HCK proto-oncogene, Src family tyrosine kinase): biochemical pActivity 8.7
- MAPK14 (mitogen-activated protein kinase 14): biochemical pActivity 9.0
- SRC (SRC proto-oncogene, non-receptor tyrosine kinase): biochemical pActivity 8.4
- MAPK12 (mitogen-activated protein kinase 12): biochemical pActivity 7.62
